Organism: Homo sapiens
Source: GTRD 20.06 (part 2 of 5)
Method: at least one ChIP-seq meta-cluster of the factor in the promoter, -1000 to +100 bp from the transcription start site

Bound genes, continued:
DLAT, PLIN2, LOC124900268, KPNA7, LOC105369306, ZNF79, DNPEP, AC087500.2, ZSCAN32, USP19, CHIT1, PPP2R1A, PLEKHF1, PRDM6, VWA3B, ACTN3, ETFB, IWS1, ENSG00000234476, CDK12, LINC00604, ENSG00000259843, LINC01179, SUPT3H, KRT77,
FHDC1, ANKRD46, ERBB4, CBX4, ENSG00000159239, CIDEB, SNX16, OGFOD1, ERCC6L2-AS1, AC119677.1, GPR84, EMSY, ARIH2, ADAMTSL5, ENSG00000215838, COMMD7, NSMF, RPLP0, TTC27, ZNF43, PLEKHG3, WDR31, PHYH, LURAP1, DEFB1,
MORC3, AL391069.3, ENSG00000267552, VSTM4, IL12RB1, U2SURP-AS1, ENSG00000280904, RPL13A, RNU6-1154P, SCN3B, ZMYND19, SMC3, TMT1A, PRNP, SEPTIN4-AS1, GTF3C3, ARL14EP, METTL14, AL049812.2, LHFPL6, FOXL1, ENSG00000226193, ZFP69B, AC011773.1, RNASE4,
KLF4, ENSG00000229792, RUSC1, AC024575.1, ATP6V1A, EGR3, PLA2G3, RNU2-4P, C9orf78, ZNHIT6, SLC39A13, RPL7, UNC13A, ZNF8, PSME3IP1, ROBO4, DNAI1, ISLR2, AC025280.1, NUP210L, XPO7, ACTL8, ANKRD23, LL0XNC01-250H12.3, RPEL1,
PLLP, LSM5, ENSG00000256825, RBM33-DT, ENSG00000273541, YWHAG, HSPA4, INHBA, WTAP, RANBP10, CYTIP, ENSG00000267751, NPLOC4, CTU1, TEX38, IGSF11, ENSG00000264545, ZSCAN16-AS1, SLC25A44, BYSL, EIF2B3, DDX41, BSN-DT, ENSG00000199815, ENSG00000258457,
SLC51A, ZMYM6, ATR, LRR1, ENSG00000279029, CCNL1, RGS19, HEATR6, LOC105370061, RNF212, AL138966.2, ZNF551, FEM1A, MTAP, KIAA1586, LOC124900443, EIF6, AC135178.4, TMEM79, BABAM2-AS2, MRPL16, RN7SL2, GYS1, STARD3NL, ENSG00000271616,
CCR10, FMN1, MUL1, DYNC1I2, GABPA, NKPD1, UBXN1, SLED1, ENSG00000224260, IHO1, RIF1, LOC105372424, SYDE2, KCTD1, ENSG00000249216, ENSG00000267518, RNU6-236P, LOC105379109, ATPSCKMT, EMC10, LVRN, ORC5, CERCAM, HID1, AC004771.4,
ENSG00000250299, NT5DC3, ETHE1, DNAJC16, ENSG00000224566, AC015813.1, LNP1, RMP24, ARFRP1, ENSG00000247570, ADGRL1-AS1, CIT, LRSAM1, WDR70, ENSG00000260209, ANAPC4, PNCK, BAG1, ERMARD, REV1, ALAD, STRBP, TET1, HIRIP3, CCDC77,
OTULINL, SEPHS1, TBXA2R, ENSG00000224460, ZNF184, ENSG00000272524, RPS5, RRS1-DT, PNPLA7, LRFN3, TRBV30, ENSG00000249773, FBN1, ALDH3A2, ENSG00000240759, CFAP57, FBXO44, POLG2, MARCHF10, TTI2, MBD2, HSPB1, ZMYND11, ENSG00000258446, EVL,
SFXN2, PIGV, PARN, KIAA0319, NCOR1, STARD4, NCOA7, TRAF1, FDPS, ENSG00000130703, LINC01943, IFT52, LOC124900217, AC020765.2, KAT2B, RAB40A, ASNSD1, SH3RF2, RN7SL282P, GPCPD1, SPTBN2, TYW3, AQP1, ENSG00000228459, HENMT1,
CNOT6, AP001107.3, RAP1GAP2-AS1, ENSG00000227036, MSGN1, RSPH1-DT, SNRPE, SERINC5, CD2BP2, SSBP2, GTSF1, ASIC1, IRF2, MIR4733HG, GEMIN2, ENSG00000272663, FKTN, NET1, FAM222A-AS1, RBM23, RN7SL449P, ENSG00000229862, C8orf58, PRPF31, C1QTNF6,
SNORD19, ODAD3, ENSG00000253698, C1QBP, TUBB4B, SNRPG, MT2A, ZDHHC9, ALPL, CCL3L3, DDX11L5, TPGS1, DDX42, NSMCE2, EPCIP-AS1, ASPDH, SDR9C7, AGK, NSUN2, ANKS6, P4HA1, PDGFRA, EMC3, DIP2B, UBR1,
PRR5L, DPF3, WDR37, PHLDA1, FRAT1, DGKI, SCPEP1, AC073263.2, ARHGAP32, HIBCH, FLG-AS1, MPND, SLC25A45, ENSG00000256377, AMDHD1, ENSG00000278977, ENSG00000267385, UBE2B, IKBKB-DT, CCDC138, TCTA, RPL7L1, FBXL5, PRR5-ARHGAP8, SPPL2C,
INTS11, LOC105369728, AL136984.1, ING2-DT, DCUN1D2, DVL1, LYRM7, AC087289.1, DHCR24, PIGW, AP002360.3, CLIP1, FARS2, CHPF2, FAT1, RPL18AP14, LINC01144, PARD3, H2BC9, RNVU1-6, SPTSSA, KDM3A, TRPS1, SNRPA, AL590440.1,
ADAMTS3, LOC124900361, RAB26, FAM199X, XPO1, AL157400.5, NBPF12, USP30, TATDN3, XPOT, MYO5C, ENSG00000258017, RN7SKP235, C2CD2L, FTSJ3, RHBDF1, SRRM2-AS1, ENSG00000282897, MACF1, RHPN2, TIFA, SEPTIN7-DT, TNKS, SERPINH1, AC079305.1,
HEXIM2-AS2, ZBTB37, TRPM7, RNA5SP470, ACAT2, COLGALT1, ENSG00000248092, CREBRF, DOCK7-DT, AP006748.1, GCA, MEX3A, OR13J1, AC126118.1, LOC107986837, FAM131B-AS2, RORA, PM20D2, HPS6, VDAC2, CACNA2D4, CALM3, DDX46, PGLYRP4, DHX8,
KCNH4, ENSG00000278966, RMI1, RFC3, REG4, HDDC2, BMP2K, ENSG00000269588, MT-TK, ID2-AS1, AC121338.2, ZSWIM6, ABHD14A-ACY1, ENTPD4, LOC107985532, ENSG00000260156, IPO8, CD86, LINC00427, UBALD2, PANK1-AS1, SPRR5, TRGV5, DPP10-AS1, ENSG00000267261,
ANKRD36, RPIA, RBM33, ENSG00000270859, ENSG00000261514, DMC1, ENSG00000219329, ABCA3, TUBGCP6, AC006238.1, WDR73, LRRC25, TMEM52B, SPATS1, ST8SIA1, TDRD10, RABGGTB, LOC100419318, IDS, PEX5, AL138689.1, MRPL11, AL162591.2, RNU6-1180P, CADM1,
E2F8, DBT, C1orf21, LOC124902178, MTERF2, BAZ1A, AKAP19, RAB3IL1, SMIM35, PPAN, MTCO3P12, ENSG00000271119, CYP51A1, COPS3, EAF1, ENSG00000258924, ZNF875, SYT11, PIGU, SEPTIN5, ENSG00000245281, MAP3K4-AS1, KLK15, LINC01132, PLEKHG1,
ENSG00000255730, COX11, TMEM200A, WDR4, ENSG00000222448, VTRNA2-1, CEBPZ, ACY1, EHHADH, CPLANE2, PELATON, ZC3H8, SYT3, AC015726.2, CRIP3, UBA1, SAMD15, MEIG1, IMPA1, ENSG00000233720, PTPRH, ZNF503-AS2, SNHG25, DIS3L2, BTNL9,
SDAD1P1, FOXM1, ELFN2, ADTRP, SOS2, ADGRG1, CDKN2B-AS1, C1QTNF8, THEM6, LINC02569, FOXP4, LINC01758, MARS1, PDXP-DT, CHODL, CT75, MIR548X2, MIR301B, CCS, CITED2, AC016526.4, CCNP, SWAP70, ERBB3, DNALI1,
NSUN5, MANEA, HLCS-AS1, DEDD, ATF1, GNA15-DT, TCF19, NCOA4, AL450992.1, ENSG00000270780, PHOSPHO1, ENSG00000255136, HAAO, COX18, NCBP2L, CACNA2D1, MYCBP, PDSS2, ENSG00000174840, SBNO1, C19orf67, ACP2, LCOR, PHKB, STX7,
ENSG00000273537, METAP1D, HIVEP1, IL34, CTSC, ANO10, ENSG00000249453, ENSG00000279394, MRPL46, ZNF570, IRX3, CFAP300, ZNF521, NCAM2, NSD3, MIR3126, TICAM1, CHD3, BRD2, NKIRAS2, CAMK1D, ANO8, CFLAR, ZNF426, MIR635,
CCDC163, RN7SL531P, ISM1, SF3B3, TXNDC11, RRAS, ATG7, LAPTM5, AC005332.4, ENSG00000248538, TCF3, ZNF345, IL1R1, ENSG00000227540, GTF3A, ARHGEF17, NOTUM, AC015726.1, DOCK5, CLGN, KRT16P5, LRP11, RNF187, PHACTR4, ELP6,
AL162582.1, FMC1-LUC7L2, STX12, NCF4, LINC03034, KDELR1, DCAKD, ATP5ME, TBC1D20, ANK3, DEPDC7, USP40, ZNF337, LOC101927164, PPP1CC, TMCO1, XIAP, CDK5R1, KCTD18, DALRD3, AL355075.3, RCBTB1, ZNF226, MKNK1-AS1, RPL36,
HMG20B, ENSG00000100101, RPL29, CALR3, AP003027.1, LINC02901, PDLIM2, HS3ST1, HNRNPM, CRTAP, RN7SL521P, ENSG00000245552, FFAR3, TMED7, ZSCAN21, PPT1, AP2A2, ABCB9, ENSG00000186854, MTA1, ARHGAP30, CCDC144CP, ZMYM2, INHA, SLC16A3,
MAU2, E4F1, FAM120AOS, CISD2, ENSG00000231468, LINC01757, GPR176-DT, TAF10, CLDN25, CGGBP1, ANO1, ENSG00000238045, INPP5K, ENSG00000271888, LINC02749, ZC3HC1, KLHL36, SCAPER, SLC38A1, CYP7B1, PICK1, SLC40A1, SIK3, RN7SL752P, VRK2,
ENKD1, ENSG00000261215, GRHL1, STT3B, PHTF2, FAIM2, ENSG00000272721, PRR19, H2BC14, ENSG00000260927, PSMB5, ENSG00000266959, EVI5L, FBXL16, KHSRP, SCML1, SNORD93, CTAGE13P, RNF113A, AKR1E2, EPRS1, CSTF3-DT, SMARCAD1, ENSG00000261717, AKT1,
ST20, BRI3BP, CAPNS2, PKM, ENSG00000229766, IFT80, USP44, ENSG00000228903, FAM222B, P3H3, ENSG00000257847, AL133520.1, ANKRD44, DFFB, LOC124900193, ZNF189, MIR548AA2, GAS2L1, SECISBP2L, RPL21, ENSG00000279976, CNOT8, C8orf44, GIRGL, SLC6A12,
AC083843.2, AP003419.3, AL117335.1, MRM2, RASSF1, MIR548AJ1, C6orf132, ENSG00000249071, CYB561A3, CPLX2, LYSMD3, ARHGEF7-AS2, ADAM17, AC110769.2, ADAMTS17, ZNF394, SCG2, MRPL9, FBLIM1, RN7SKP260, ENSG00000270775, ZNF280B, RNASEK-C17orf49, SUN2, EEA1,
HMGN3, ENSG00000271631, ENSG00000220666, MAD2L1BP, FAAH, CDC42BPG, RPL31P43, CFAP52, CDH22, FBN2, GCH1, ENSG00000229815, ITPKC, ZNF611, CLOCK, FOXD1, ARMCX6, ENSG00000239926, BNC1, CISTR, TDRKH-AS1, AC098614.1, MBTPS2, GNL3, HTR1A,
SLC12A1, ENSG00000232162, SAFB, LINC02541, WDFY2, PREX1, BCCIP, EVI5, CYRIB, LRAT, POC5, AC007881.3, LIMA1, NOC4L, DNAJC8, RAB6C-AS1, ENSG00000273004, KRT17, CDKN2A, DGKA, AL392046.1, RTRAF, RFX5, PLPBP, MTCO1P12,
RETREG3, LNPK, USF2, XKR8, ZNF862, PEX6, SUPV3L1, GTF2H3, MIR3189, DPP9, HOMEZ, NEK8, RPL30P12, TTYH2, RNF214, TRIM26, MAP1LC3A, FYCO1, NACAD, SDR42E1, MAPK8IP3, NT5C1A, ITGBL1, SLC25A4, POPDC3,
INO80B-WBP1, AC009137.1, LINC02846, SLC41A3-AS1, MTF1, MAGOH-DT, P2RY6, ENSG00000258813, PCDHGA12, KCNQ2, DNAJC5B, SLC9B2, ENSG00000273272, IFI44L, MRM1, CEP44, SERPINB13, KXD1, TLR3, IQCH-AS1, SLC15A1, PCLAF, TGFBR1, PTPRZ1, RNU6-335P,
PRKAR2A, HELLS, ELMO1, RARB, PPFIA1, CFAP298, BAZ2A, RAPGEF2, BIN3, AC006159.2, ENSG00000277782, RAG2, JPX, ENSG00000241990, CATSPER1, ATP5MC3, ENSG00000269026, ENSG00000279340, MALT1, FAM228B, DEF8, CSF3R, RAB44, UCHL1, TFG,
ENSG00000270316, ENSG00000262352, LINC02734, LINC02837, AC005256.1, NDUFV1, ENSG00000273129, TGM2, PIANP, CILK1, IGLV7-43, DERL1, SLX4, AC133552.5, MNT, PCNP, ENSG00000281162, SH2D3A, JTB, ENSG00000224358, KANK3, TPT1, LINC02029, WDTC1, ENSG00000245468,
CPT1A, ENSG00000271991, ZNF135, ZNF808, CYP2U1, ETV1, ING1, KBTBD4, ADCY7, B4GALT1, EXOC4, MIR4274, AC011472.3, FGF9, XRCC2, NUP153, SOCS4, ABHD17C, SMC1A, MTND2P11, ENSG00000229715, ENSG00000278400, MAPK9, GPHRB, BTBD19,
AC044784.1, SPP1, UBAP2L, ZKSCAN8, ZBTB5, DTWD2, ZNF738, EEIG2, CALM2, H1-4, ABI3BP, AL359551.1, ENSG00000234323, BRCA2, LRRC1, HMGN4, MIR107, PSMC3, ENSG00000254100, MAP4K3, DHX37, EPM2A, ANAPC5, TSPAN12, MUCL1,
TNFRSF1A, SYN2, SLC35G1, CNP, AC087439.1, SNRNP25, NCOA6, ICAM5, RBM6, SULT2B1, ANKRD11, NF2, FANCL, MAN1C1, CHD7, IGSF22, DRAM1, ENSG00000235010, CGRRF1, PELP1-DT, SLC12A9, ENSG00000279218, KANK1-AS1, MME, NAA10,
MAP2K5, GSN, DNAH8, KLHL18, ENSG00000273961, PRR11, ZBED4, TNS2, RBAK, NFIL3, PDE4A, BOC, DRAP1, RNA5SP152, ENSG00000228322, RRP9, ACADSB, PPP4R3B-DT, NADK2, EFCAB7, NEK10, ENSG00000282097, CHEK1, CLCF1, RERE,
CTXN3, TMEM161A, PRSS16, EIF3M, SNORA44, ENSG00000238221, CARD8-AS1, CAVIN2, CTNND1, TRMT13, DEGS2, LINC01152, MIR378E, ENSG00000247324, ENSG00000259132, COX5A, DCTN6-DT, RNU6-1276P, FAM227B, HSPBAP1, SRSF5, CHRD, AP000769.2, RECQL, ENSG00000254680,
NDUFAF1, UBR3, CYREN, MVK, CHD2, TAS1R1, DZIP1, CARF, RBM27, WDR27, SNORD13, PAX8, PLAAT3, SVBP, ERLEC1, NME7, AMBRA1, ENSG00000226989, ETV2, CUEDC1, ENSG00000258256, ERCC6L, KCNQ4, DNAJC25-GNG10, AC005746.1,
HEATR3, AC119396.1, DTNA, MTTP, NT5E, ACAP2, INO80C, CACNB2, TM9SF3, AC100835.1, OXSM, COX8C, NUCB1, EFCAB12, CNPY2, DYRK3-AS1, DPP8, ITGB1-DT, GRHL2, ARHGAP24, RARS2, C1D, FLT3, ENSG00000139323, ERG,
APEX1, DPY19L3-DT, PKIG, MCM3AP, ZGLP1, EMC2, RHOG, SUB1, POLE4P1, B2M, ENSG00000231533, RASAL2, FSIP1, GLUD1, ZNF423, PADI1, DHX15, AC013731.1, RBM44, SCYL3, OSBP2, PHC2, H2AC15, SAXO1, AC079921.2,
TTF2, VRTN, STX4, AL008718.2, SNX18, ENSG00000238266, ENSG00000261431, SH3BP5, RNASE7, AC103724.3, PDIA4, ENSG00000259595, AC026316.2, ENSG00000254979, YJU2, FLII, PPP5D1P, CCHCR1, AKAP10, LRRC46, ANAPC7, NOL8, AC002101.1, LINC01013, PDGFRB,
TSKU, MIR5188, ENSG00000253232, GPR180, PLEKHA7, ENSG00000260498, KANK1, HMCN2, AGR2, SEPTIN9-DT, C4orf46, CXCL8, WARS2, ASAH1, AC099329.1, PPIE, AL035045.1, AC012358.3, PDE4DIP, ENSG00000216775, ENSG00000004866, ARHGAP44, TMPPE, CNN3, HSBP1,
DNAJB4, AC016907.2, MAT2B, RBBP4, RN7SL160P, POFUT3, CHRM5, PRSS12, ZBED11, DCAF7, AC007216.2, NABP1, C2orf15, MCTP1, FAHD1, NUMBL, ENSG00000250080, CLEC16A, B3GALT4, SNRNP70, WIZ, KIAA0586, LAG3, ENSG00000253852, PPP3CA,
ENSG00000244676, NREP, KRABD5, AC018653.1, SFXN1, PHF19, RGS20, ENSG00000228485, MCM5, CYP26B1, LINC00687, PARP3, ZSCAN29, HMGN2, ENSG00000229910, TAGAP-AS1, DCBLD1, ENSG00000279423, GRIP1, BAALC, AC022146.2, USP49, SLC48A1, WDR55, ACTB,
CD74, BTG2, MRPS30, ZFP36L1, UTP18, RNU6-784P, HAGH, DHX34, AC026469.1, NUB1, GOPC, CES3, C1orf52, ZNF24, CENPE, ENSG00000137843, PHYHIP, LINC00173, COPA, AC027801.1, COPS8, TATDN2, HIPK3, APOA5, CSE1L-DT,
ENSG00000231978, ENSG00000260851, PURB, AP000233.1, UBLCP1, ZNF761, FHIP2B, LINC02356, PDE6B, EXT1, PHF7, ABHD17B, SLC4A8, RBM45, CORO6, NBPF3, NDUFA6-DT, MTFMT, PCDHB16, CCL27, AC010969.1, OFD1, ARHGDIB, PTCD1, GALNT16,
SCAT1, ENSG00000163156, EIF2AK3, USP46, POLRMT, KCTD21, IFRD2, ENSG00000215146, DCTN1, LYSMD1, ST6GALNAC2, DNAAF10, TBC1D22A, H3C12, GBE1, FRG1BP, AL033528.2, ENSG00000197214, ACTG1P25, CRYGS, ZNF764, ARL6IP5, SYCE3, ZHX3, HBP1,
KTN1-AS1, GUCA1A, ZFC3H1, PIGN, TMEM91, ENSG00000229666, ARL5B, ACE2-DT, ANKRD12, MUC12-AS1, DDX51, TACR1, ACAD11, COL1A1, AC068790.6, NSMAF, VLDLR, NICOL1, CCNJ, OGFR-AS1, GFRA3, SPTBN1, HMX3, CCDC174, API5,
RTKN2, AC073896.4, ENSG00000243024, CDKN1A, TMEM40, RTBDN, RPF2, TANC1, SLC27A4, TRANK1, MIR9-3HG, ENSG00000257052, IRAG1, ERLIN2, LGALS8, R3HDM1, ATP6V0A1, MBLAC2, SHMT2, ST7-AS1, HDGF, GATA2, SET, SLC11A1, ATP11C,
ZDHHC7, RBPMS2, ZBTB33, NKAP, BDP1, ENSG00000230695, ENSG00000250061, DOLPP1, WFDC21P, LINC01586, RS1, STXBP5L, RBPMS-AS1, FANCD2OS, NEXN-AS1, SCAMP1, ENSG00000269014, TLCD5, COX8A, MAP1A, SPTB, ENSG00000245910, ENSG00000254860, MCF2L, PLA2G4A,
PTP4A2, SGO1, AC093523.1, ASL, ISL2, BAP1, HPS1, TLE6, PANK2, ENSG00000250929, LARGE1-AS1, AIFM1, MOB3C, CALM2P4, PROX1-AS1, ARL5C, GUSBP1, NIPA1, HSPB6, S1PR4, CIAPIN1, ZBED5, TDRG1, ATOSA, ENSG00000224086,
FOXA1, LMTK3, ENSG00000224711, PPIG, ENSG00000255292, ZNF493, EDN1, RPL32P27, ARID2, ENSG00000228776, ZHX1, IFI27L2, ZW10, TRAJ50, RWDD2B, LAMTOR2, TTBK1, NETO2, AC010319.5, OTOA, PRRT2, LOC105379178, ARID4A, FJX1, ATP8B2,
HNRNPH3, STING1, RPS3A, ENSG00000259115, MIR6089, ENSG00000230124, ZNF114, AC073323.1, AC010503.1, ANKAR, ENSG00000233643, LTBP4, RPS27L, ATF7-NPFF, CYB5R5, ZNF592, LINC02980, POLL, PSMB1, PCDHA8, MTREX, PTOV1, CEBPZOS, AL592431.2, ENSG00000273432,
AKTIP, PRPF19, MCRIP2, CACNA1I, COSMOC, MATR3, ENSG00000225422, KNSTRN, ENSG00000238220, SPOPL, NRDC, TEX12, ZNF583, AC006026.3, MED15, PTK6, MON1B, SLC16A2, LINC00667, NOB1, OSBPL5, LINC02542, ACP3, ABHD14B, GLT8D2,
ENSG00000261595, AC020978.5, RABEP1, ZNF462, CHRNE, DKKL1, PDGFB, RN7SKP175, CBR3-AS1, COL27A1, ENSG00000228512, GTSE1, ANKRD9, MIRLET7IHG, AC128709.3, PRPF3, KMT5C, ENSG00000245059, NAV3, NLRC5, PDLIM7, SPATA41, YIPF2, ENSG00000249743, POLD1,
RWDD3, LRRC34, GLYR1, CDC27, UACA, SAXO5, ENSG00000232912, HJV, PCBP2, ASCC2, CPED1, ZNF568, MIR6079, NDC1, PPIL6, ZNF212, UGGT1, SMARCE1, TTLL6, MRPS33, GAS1, HMGA1, EPHB2, INPP5A, AC005696.1,
MCOLN1, CCDC90B, H4C16, AC027644.3, RAD51C, STAT3, NOS2P4, NDRG4, SNHG32, ZNF425, GATAD1, ATP5IF1, PIGH, DVL3, LOC100128079, AC067930.1, ENSG00000269110, VWDE, WASHC2C, CD81, UBE3D, FBXL2, BDKRB1, ENSG00000260608, PBX1-AS1,
AP005432.2, STRA6, RNU4ATAC, HSPA2, LINC02205, OGA, ENSG00000260545, YBX3, ENSG00000232675, TRDMT1, LOC100507250, TBC1D14, PROSER2, MIR4425, SPIDR, AC079209.2, MCU, TEFM, NANOS3, ITGA6, PTPRG-AS1, PARP14, ZNF418, FTCDNL1, LRP11-AS1,
SHBG, TTR, MYO3B-AS1, UBL7, AC009812.1, PLEKHH3, THY1, AC246785.3, ACOT2, OGDHL, LINC02210-CRHR1, PTGES3, MRPS17, MCM2, TTK, SECTM1, MOCOS, CEACAM22P, CRLF1, ANTXR1, ELAVL2, CDC50A, TSTD2, LOC105372558, ENSG00000244300,
TSN, EPB41L4A, CACNG2, NDRG1, SUSD6, NECTIN3, PITPNA-AS1, PARP11, ENSG00000239944, PPP3R1, SNRPF, DIAPH1-AS1, GOLM2, RABGAP1L, ZNF721, RARS1, AC120114.2, RUSC1-AS1, KYAT3, ENSG00000256262, HSD3B7, AP003174.1, LINC00589, ENSG00000238013, AL139246.4,
SYT17, THUMPD1, FHL2, MYBBP1A, VPS33A, MSANTD4, ZNF384, ACE, ENSG00000261348, RN7SKP253, DOK1, PTDSS2, NOTCH2, PTPRK, CYP46A1, SPEG, AGXT, AAAS, ATP6V1B2, LPCAT1, AC008443.4, TOGARAM2, COL19A1, CRTC1, ERMN,
PEX2, TNFRSF10A-DT, SRP68, GNB2, WWC1, SDHAP1, CITED1, HECA, ENSG00000239218, RALGPS1, ACOX1, CLMN, AQP10, ENSG00000232848, SUGT1P4-STRA6LP-CCDC180, AC074135.1, DUSP14, TCF25, PRPF38A, LCORL, INSM2, AC093281.1, RAC1, ENSG00000260526, LAMP3,
ENSG00000272741, EFNB1, DPT, LOC101929270, LOC124906712, CENPL, TLK2, ENSG00000276116, AC018695.6, NDST1, HMGXB4, AC019197.1, SLC25A29, ADAMTS18, PITPNC1, RPL24P5, BANF1, ZNF860, GJC3, MLXIPL, LRRN3, FAM8A1, SEZ6L2, TBC1D25, ZNF18,
ENSG00000258539, ENGASE, FAM220A, SFT2D2, G3BP2, ENSG00000258018, NRP1, MBP, SDHC, ENSG00000257912, TNNT1, PIAS3, LIN9, ZNF488, ZFYVE9, ENSG00000257808, P3H1, RUSF1-DT, OPRL1, EMG1, AC007998.4, WDR11-DT, ZC3H4, DSG2, ING4,
CES1, GOT1, TMED8, AC017104.3, TRIM7, DCLRE1B, AURKB, GNG5, MEF2D, ENSG00000255872, CCT3, MED21, GPR143YP, AMACR, H3C6, LINC02790, KAT14, ENSG00000279086, PEX13, ASXL1, MAN1A1, ENSG00000253603, ATP5F1A, LINC02236, P3H4,
EPM2AIP1, TMEM106C, HOXA13, GORASP2, MT-TL2, SAMD8, LOC100130801, CEP104, EIF2A, POLD3, CIMIP5, TUBA3FP, SNRPC, KARS1P1, MAGI1-AS1, RNU6-94P, ENSG00000255965, TMEM97, PSMF1, VWA5A, AC074194.1, PRORSD1P, CMTM8, TRAJ24, RASGRP4,
PTPN12, LOC124902629, AP3S1, TMEM235, ARAP3, FA2H, STN1, CCDC12, SAT2, ENSG00000236861, VMP1, JUP, LOC389199, ARMC7, KARS1, CRNKL1, TMC4, UBE2S, AL135818.2, AL645608.2, MYBL1, TRIM23, ARHGEF40, ENSG00000256843, ACYP1,
MGAT5, LGALS8-AS1, BASP1-AS1, RBBP9, MED25, ENSG00000229530, ENSG00000280400, SNORD14E, MYO9B, ENSG00000279415, MYO1D, ENSG00000282527, CDH23, SOX9, H2BC12, LOC105372710, TVP23B, CASP3, RSRP1, LOC105371773, CASTOR1, HNRNPA2B1, MRPL35, ARLN, SAC3D1,
ENSG00000223745, SERPING1, ENSG00000244167, SAP18, AL133387.1, CSKMT, LOC105379699, KPNA2P1, SETD3, AC010503.2, TAF2, UNC93B1, AC008438.2, ENSG00000255254, HYI, ANKZF1, ENSG00000267179, LINC02408, TPMT, LRRC8D, ITK, NECAB3, LIMK2, AL161421.1, TIMM29,
DNAH5, TCP1, CENPK, SMIM14, AL359711.2, TFRC, PDCL, LINC03033, ZNF71, DCTN6, SEMA3C, ARHGEF10, KIF9, ST20-MTHFS, ARHGAP26, KLHL26, ESF1, SEMA6A, ENSG00000275419, MAF1, PLEKHG2, OXSR1, GJB2, SMARCB1, CENPO,
SYNM, VSTM2A, IMPDH1, CTNNBIP1-AS1, STAG2, TMEM184C, PAK4, ENSG00000277718, ZNG1E, PLS1, EZR, ZSCAN23, DEPDC1B, ZNF267, COQ8A, ACTR1B, SPA17, ATE1, PLSCR2, CNGB1, ENSG00000272617, FUBP3, PPP3CB, ENSG00000233846, WDR6,
CMPK2, TMEM263, COP1, SMG6, MDC1, EPHA3, NCDN, PDCD6IPP2, ZNF93, FAM135A-AS1, NQO1-DT, ENSG00000272192, TMEM234, C10orf88, AC020910.5, ZBTB14, PHTF1, UBXN4, SMPD2, U2AF1L4, LINC03146, SPECC1L, HNRNPC, GPAM, PLGRKT,
OLFM3, KMT5A, POLG-DT, ABI2, ENSG00000235790, ENSG00000159247, ZNF766, ENSG00000227096, FLCN, MAPRE2, ENSG00000224032, AC009093.6, LINC01895, PSMA1, CAMKK2, CXCR2, PELO-AS1, PODNL1, ZCCHC17, PXMP2, SNCA-AS1, PPIEL, PDHA1P1, LOC124902995, OLA1,
PITPNM1, ENSG00000283245, DHX35, ACIN1, HMGN1, SCARB1, AC005332.1, MIR145, MBTPS1, NGDN, CPEB3, CDS1, TSNAXIP1, RBM47, EI24, AL160271.2, FOCAD-AS1, PPARD, XPO5, STARD7, FUT8, TMEM170A, CSRNP3, RNA5SP155, AL158847.1,
OSGEP, ENSG00000162840, PPME1, ENSG00000259354, KLK10, PHAX, GTF2B, BLCAP, RPS6P17, UBFD1, AC108142.1, ALKBH1, ENSG00000228274, TSLIG3C, RPS20P29, ZBTB43, LINC01124, AC005324.5, AGAP3, TMEM229A, AK2, SLC27A1, CHMP1B, RNF25, DCAF15,
CA9, RN7SL1, ENSG00000272762, EIF4A2, DUBR, CUL2, ENSG00000253445, CFAP263, COMMD6, FAM163B, JAG1, WFDC3, RBM15B, TOMM70, LOC124905134, LINC00208, PSMD1, DSEL, PATJ, MRPS10, AAK1, SDK2, GSTA4, LINC01495, AC114803.1,
GLRX5, NSUN3, SLN, MIA2, AFAP1L2, PRKRIP1, FAIM, PPIA, KNL1, RPL27, ENSG00000119812, PRKDC, ZNF491, DBNDD1, SLC5A2, SH3GL1, NHLRC3, F11R, PTPRF, TM7SF2, KLLN, CENPP, MATK, CFAP119, TSPAN33,
MAP1LC3B, AL161669.3, AC022007.1, FPR1, UICLM, VPS36, AC243585.2, SPAG9, AC078929.1, BACE1, WDR35-DT, FABP4, UBE2H, SLC16A7, IRF2-DT, MIEF2, ZFP28, FAM204A, IDH1-AS1, ENSG00000145979, BICRA-AS2, CENPH, SLC6A4, MIIP, REX1BD,
TMEM196, ENSG00000181135, TACC2, NDUFC2, ENSG00000258552, DNAJC11, COMMD3, NDUFB4, TRADD, AD001527.1, NFE2L2, COL5A2, PARP2, HSP90AA1, RNU2-6P, AL359979.1, ENSG00000228917, TXNDC15, UNG, TNNC1, ZNF236-DT, MIR6766, CD101-AS1, H2AC12, ENSG00000279886,
PDAP1, CYGB, TMEM120A, CAPNS1, MIA, TMEM167B-DT, HMGN1P6, DMTF1, GP9, MSRB3, CTU2, TREM1, FAM76A, AC008269.2, FADS1, AC125494.1, FAM216A, AP000317.1, DUSP26, TUSC2, GLO1, ENSG00000220378, STAMBPL1, SVOP, SETDB2,
ZNF70, KCNIP2, APOE, ENSG00000238018, SIGLEC6, RNF130, KDM4B, DCBLD2, KRT42P, CHCHD10, EP400, CFDP1, PPEF1, TMEM161B-DT, ELOVL2, CREB3L4, ENSG00000255507, ENSG00000235911, EPHA7, MIEN1, SNHG26, AGO2, SLC49A4, PIP5K1C, DNAH6,
KRT7, LINC02261, NUDT4, AC092958.2, TLK1, ELOA, KLHDC9, CYBRD1, ENSG00000246323, ATP5MC2, RSPH3, ENSG00000231622, ENSG00000224407, RETREG1-AS1, MIR3143, CAPZA1, CENPW, APRT, SPECC1-DT, PRMT9, ARL10, RPL39L, FOXO3, UXT-AS1, ENSG00000213904,
GOLT1B, DDX19B, SNORD1C, ENSG00000279106, RASSF5, EGFLAM-AS1, AL034548.1, TSLIG3B, AP000254.2, ZFP42, RCAN1, AKAP11, USP7-AS1, OSGIN1, ACOX2, TFIP11-DT, DLG4, FASN, ZMAT3, TNRC6A, TRMT9B, USP48, HINT1, TSPYL5, GAS1RR,
H2AC16, RAD52, AC010761.5, CDC42EP4, CCDC61, H4C5, DUSP28, TUG1, ENSG00000248161, VIRMA-DT, ENSG00000247735, APC2, LARP1, CTSV, FALEC, ELAC2, MYCBPAP, MRPL51, TNRC6C-AS1, PDE7A, SNX11, IGSF8, SNX17, ENSG00000230882, LOC107986448,
SLCO4A1, ISYNA1, ZNF674-AS1, SIPA1L1-AS1, LINC01133, DEMA1, AGPAT3, FBXO36, SLC47A1P1, ZNF513, MAPK14, CPSF3, TIMM22, MIR4505, SAFB2, MORC2-AS1, AC106791.2, PLCXD2, ILKAP, DNM1P46, DENND5B-AS1, RAB37, AL033379.1, TMPRSS6, TMEM186,
MYO15B, ENSG00000250282, LINC00896, ENSG00000257379, ABCA9-AS1, ZNF230-DT, SPTSSB, SRP72, AC116021.1, ABR, VSIR, ZNF607, IQGAP2, TRAPPC6B, LMO1, SBNO1-AS1, NDUFAF5, NME4, EPGN, LDLRAD4, AC015878.2, SMPD4, ENSG00000233367, PHGDH, MIB2,
PPP4R1, EDARADD, KHDC4, RABGGTA, DYRK4, NCOA2, GFI1B, TSPAN31, SAR1A, ENSG00000254906, BMERB1, TMEFF1, MRPL49, HAS3, RANGRF, SLC2A1, RSPRY1, LILRB4, ENSG00000227482, CFAP20, GART, SIL1, LOC127814295, TRIM16L, KLF5,
GOLGA8B, DIS3L-AS1, AC134312.1, PLBD1-AS1, ENSG00000283142, NFATC3, SAMD10, ENSG00000158747, ENSG00000263709, ZNF146, DIO2, MBD4, AL122008.1, FDX1, ADRM1, ENSG00000280134, ROMO1, ALPK1, CDC20B, AC005695.3, RNA5SP237, KCNAB2, ENSG00000268858, PTMS, WDR36,
AKR1C7P, PGAP4, CAPN14, GADD45GIP1, TLR5, EMID1, SETX, UBR5, LOC100288637, PODXL, C14orf93, CSNK1A1, PTRH2, ENSG00000260404, ENSG00000145391, SUMF2, LMO7, LAMB4, MMADHC, TRAIP, PGAP6, CRLF3, ENSG00000279691, MIR4497, USP39,
AL139099.4, CKAP2-DT, SP100, ATAD5, AC010463.2, ZDHHC14, AC107373.2, H6PD, SGTB, ENG, CD151, AC076968.1, AC245052.1, DNTTIP1, ENSG00000238290, ENSG00000264057, ENSG00000214559, CES5A, PGM1, CDK9, ENSG00000267148, HDAC9, TMEM129, ALKBH6, NBAS,
AL117382.2, SLC12A2, CBLC, PPP1R9B, LPP, SACM1L, MRPL34, MSLN, LOX, CDC42, MYOT, CYB5R4, EPN2, PAXIP1, PIK3C3, ENSG00000267370, RPL21P29, BRIX1, URB2, ZNF292, ZNF420, EIF2AK3-AS1, RPS25P3, TSSK2, PPFIBP1,
ENSG00000280607, PWWP3A, DPEP1, CTDNEP1, LOC101927661, SPPL3, ANKRD36B, GRIN3B, SNRPB2, RPL35AP17, ZNF16, CRAT, SYNPO2, AC087392.5, SH2D5, NCKAP1, AC123595.2, RBMX, IFITM1, FICD, RUBCN, LURAP1L-AS1, MON1A, ANXA4, LYPLA2,
LACTB2, ENSG00000258754, GRAP2, HOXA1, PDXK, AL118522.1, CALR, LARP4B, RN7SL208P, SERPINB7, ENSG00000214900, ZNF730, MGAT3-AS1, VPS8, FGF17, MZT2A, PTHLH, AC078880.2, HSCB, COMMD5P1, RRAGA, LRRIQ1, NT5C, AL589739.1, MORN4,
HOXB5, WDR47, XKR9, VASN, TBC1D28, MKKS, PLEKHA3, RNF168, SMIM2-AS1, AL449266.1, CDCA2, NABP2, ENSG00000281311, LINC01902, COQ7, BCL2L12, RNY4P18, CCNG1, RNVU1-2A, FAM169BP, LINC01398, ZNF317, UCHL5, COL4A5, RNF222,
MIR449C, MPHOSPH6, B4GALT3, AC016405.1, TKFC, AC127002.2, AC023421.2, ZNF225, MOV10L1, ANKDD1A, LINC01926, SRC, UBXN8, INSL6, SPC24, AC008875.1, LINC02210, TRIO, ENSG00000235101, ENSG00000236908, LYPLAL1, NSG2, H3C8, DESI2, ANKRD52,
AC004466.2, RN7SKP11, MMUT, ZNF585B, HEBP2, TSNAX-DT, NR1H3, DGKH, DCXR-DT, AC096745.2, ZSWIM4, SYNGR4, ZNF763, LOC124900577, ZNF675, RALGDS, NCAPD2, ERI2, SEC11A, SDHAF1, AL512625.2, ZNF839, FAM25A, PMS1, MYC,
KCNJ2-AS1, PRH1, SVEP1, TBC1D31, ENSG00000267764, GAS5, DCAF1, SNX15, SENP1, RPS15A, ENSG00000260493, CENPQ, LY86-AS1, CD63, HTD2, C1orf105, SDHB, ERO1A, SH3YL1, TMCO2, ZNF767P, VPS53, RPL36P1, CGAS, RGS10,
RFNG, HRCT1, CLVS1, E2F7, AP2S1, SRCAP, ZCCHC9, ZCRB1, C11orf71, HOXA11, HES4, SVIL, PIK3R3, LOC284788, LPAR6, BRK1, SOD1, CDC42BPB, CBL, OARD1, HTATIP2, TIMM8A, ENSG00000249898, ARMC5, ARMCX4,
ENSG00000249378, SCN3A, NDUFV2-AS1, TBL1X, ENSG00000236005, EXOC8, TNFRSF10B-AS1, MAGI2, LOC390332, TCERG1, PFKFB4, ENSG00000255517, SLC10A4, AC079414.3, TTC23L, ENSG00000105988, CEP295, ENSG00000277694, AGGF1, CHRNA7, C2orf42, BCL2L11, LGI1, ABCA2, DLK2,
MFSD6, RB1, AAMDC, COXFA4L2, SLPI, RPS27, KLF14, TBC1D17, MAP3K13, ZMIZ1-AS1, LINC01638, RDH12, ENSG00000257878, DYNLRB1, BRWD1, TTC13, CHLSN, SPRYD3, ITGA9, AC131971.1, SCCPDH, GSAP, YIF1B, AHSA2P, FEM1C,
SIGLEC1, FYTTD1, PLXDC2, TRAK2, CT62, ENSG00000206828, WRNIP1, CD209, GABARAP, ZNF276, ACTR3-AS1, LINC01074, ATP13A2, ENSG00000250656, CAPN1, EGFLAM-AS4, HIC1, NCF4-AS1, BPNT1, ZNRF1, SYT8, ODF2, ENSG00000271959, SFR1, CENPS,
CAP1, TBP, ENSG00000235785, LOC105375341, C1RL-AS1, HNRNPMP1, ENSG00000234816, ENSG00000255439, ABCC10, PPM1L, ENSG00000268061, FBXO27, WNT7B, LPIN3, RDH8, MT-ATP8, AC008897.2, ENSG00000279161, BMP4, KICS2, AC010336.2, ZBTB41, SLC7A1, ENSG00000235994, APAF1,
OAZ2, PIR, YY1AP1, CHD6, SLC45A4, ACTR1AP1, TMX4, AL160411.1, SLC38A2, STK17A, MT-TP, CHMP2A, LETM2, AL450263.1, PIP5K1A, ZDHHC20, TXNDC16, ABRAXAS2, DNAJC3-DT, TMC1, NID1, ENSG00000280440, NFIB, TSPAN18, LOC102724877,
DRC12, CCNL2, PKP3, HSPA1B, ENSG00000272662, EIF1B, PRR4, ZBTB45, PDIA6, ZNF180, PIK3R4, NQO2, NUDCD1, PSD4, MFSD8, ENSG00000258285, CDC42EP3, ENSG00000282836, PPP1R8, PCOLCE-AS1, SLC14A2, UBAP1L, BBS2, AC012306.2, MPV17L2,
GNG10, HERC5, CPT1C, ENSG00000258704, MAPKAPK3, H2BC17, FOSL2, LMCD1, ZER1, ZNF235, MDM4, LOC101928053, MGST3, CEP170, MGST1, DOP1A, PPP2R3A, RASL10B, MED28-DT, DIRAS2, EIF4B, FOXP2, BTG2-DT, DPP6, ENSG00000273015

Factor: RCOR1 (REST corepressor 1)
